# Retinoid Metabolism And Transport R-HSA-975634

Organism: Homo sapiens
Source: Enrichr library Reactome 2022
Set type: genes taking part in a curated pathway
Resource: https://reactome.org/download-data

Genes (43):
BCO1, APOC3, RETSAT, AGRN, SDC4, HSPG2, APOC2, GPIHBP1, SDC3, LDLR, TTR, LRP2, LRAT, GPC3, APOM, GPC6, RIMBP2, AKR1C1, RDH11, AKR1B10, APOA1, APOE, AKR1C3, AKR1C4, APOB,
APOA4, SDC1, PNLIP, RBP4, GPC1, BCO2, LRP8, GPC5, PLB1, LRP10, GPC4, C1D, LPL, CLPS, LRP12, SDC2, RBP1, GPC2
